Transcription factor: GBX2 (gastrulation brain homeobox 2)
Species: Homo sapiens
Database: ChEA3 tissue library, brain
Content: genes co-expressed with the factor in samples of this tissue

Co-expressed genes (300):
IGDCC3, TRDV2, TRAJ32, CTB-63M22.1, SOX3, RPL36, RANBP1, RPS13, RPL10A, RPS21, ZNF90, RPS2, RPL11, NDUFC2-KCTD14, RP11-621K7.1, HNRNPM, RPS26, RPL24, DTX4, YBX1, IGF2BP1, RGMA, HES5, ATP5F1AP2, RPL13,
HNRNPAB, RPS17, RPL28, RPL35, POU3F2, RPSA, HES4, RPS20, FBL, RPL22, NACA, RPS12, RPS16, H3-3A, RPL12, IRX3, RPL7A, AC010970.2, TRDJ4, TSPAN18, RPS10, RPL32, AC016739.2, RPL6, PHB2,
RP11-36C20.1, AC018738.2, RPL38, RPL26, RPS23, RPS28, RPL27, RP11-452G18.2, BTF3, SNRPC, RPL17, TRAV31, TRAJ29, LMNB1, AC000089.3, RP11-314A20.1, RPS29, RP11-864N7.2, RPL18, RP11-691N7.6, FAM110A, IRX5, ANP32B, RPL31, OR5G3,
AC006386.1, AC012005.1, NOP53, CTD-2287O16.1, TRAJ34, RPLP2, RPL35A, LSM4, PABPN1, SNRPF, RP11-444C12.1, TRAJ35, RPL36A-HNRNPH2, TRAJ17, TRBV24OR9-2, RPS27P18, SRSF9, RP11-397K18.1, SDHCP1, MTCO2P33, NPPC, UBE2I, FAU, RPS25, TRDJ3,
SNRPFP4, RP3-476K8.4, PDPN, PDCD5, RPS24, CENPV, DEK, RPL37A, RP11-1113L8.7, RPL23AP76, CTC-788C1.2, TRAV32, TRBV23OR9-2, BTG3P1, MRPL11, MRPL51, IL6RP1, RP1-232L22__A.1, HOXB2, TRAJ45, RP11-183K14.1, TRAJ18, TMA7, RP11-114H7.3, TRAJ26,
TRAJ1, RP11-678B3.1, AC090498.1, RPS17P17, GARIN3P1, AP1S2P1, RP3-364H10.1, RPLP0P2, TRAJ3, TRAV28, RP6-14C6.3, RPL23A, RP11-712C7.2, OR5G5P, RP11-693N9.1, RP1-37N7.6, CTC-461H2.2, RP11-338I24.1, RP1-107N3.2, TRAJ2, FECHP1, IGLVV-66, OR5BQ1P, RP13-977E11.1, TRBV22OR9-2,
TRAJ56, RP11-406A20.5, RP11-218D6.3, RP11-91I11.1, MTND5P34, TRAJ12, TRAJ53, TRAJ22, TRAJ20, RPL36P1, RPL17-C18orf32, RP11-43A1.1, TRAJ25, TRAJ27, MTND4P17, FCF1P9, AC073850.6, RP11-12N13.2, RP11-554D15.2, RP11-119F7.6, RP11-11A9.2, AC009237.6, CH17-60O17.1, TOMM22P2, POLR2LP1,
HMGN1, GS1-541M1.2, RP11-864G5.7, TRAJ50, RP11-138A23.1, RPL19, IGLV3-7, LL22NC03-23C6.12, RP11-324E6.4, RP11-744J10.2, RP11-449D8.3, LL22NC03-30E12.13, RP11-136B18.1, RP11-225B17.1, TRAJ58, TRAJ51, CICP10, OR7H2P, SSX19P, CSF2RBP1, DUX4L8, MRPS6P4, NUP210P2, CT47A6, MTCYBP6,
PRELID3BP2, TRAJ44, KRTAP12-4, RP1-142O9.2, USP9YP17, RP11-408E5.8, AC010655.1, KIR2DS3, RP4-813F11.3, IGLJ5, TRAJ24, TRBV25OR9-2, RFPL4AP5, RFPL4AP7, RP11-27G13.5, RP5-1014O16.9, RP11-366N18.5, TAAR7P, REXO1L5P, PRR20FP, CTD-2331H12.9, RP11-541G7.4, RP1-249C1.1, RP11-395E19.5, AC005042.1,
AC006499.9, AC008622.1, AC010518.2, AC011380.1, AC012363.1, AC016734.1, AC022210.1, AC026449.1, AC055866.1, AC063956.1, AC063956.2, AC069499.1, AC073130.2, AC098784.1, AC104581.1, AC105009.1, AL135842.1, AL138751.1, AL158839.1, AL162426.1, AL356135.1, AP001888.1, CH17-184J24.5, CR759815.1, CR847794.1,
CT476828.15, CT476828.7, CT476828.8, GU182339.12, GU182339.6, GU182343.5, GU182347.12, GU182352.6, GU182354.3, GU182354.5, GU182358.3, IGHD1-1, IGHD1-14, IGHD1-20, IGHD1-26, IGHD1-7, IGHD1OR15-1A, IGHD1OR15-1B, IGHD2-15, IGHD2-2, IGHD2-21, IGHD2-8, IGHD3-16, IGHD3-22, IGHD3-3,
IGHD3-9, IGHD4-11, IGHD4-17, IGHD4-23, IGHD4-4, IGHD4OR15-4A, IGHD4OR15-4B, IGHD5-12, IGHD5-18, IGHD5-24, IGHD5-5, IGHD5OR15-5A, IGHD5OR15-5B, IGHD6-13, IGHD6-19, IGHD6-25, IGHD6-6, IGHD7-27, IGHVIII-22-2, MICG, NMTRS-TGA3-1, RP1-66C13.2, RP11-145M9.2, RP11-157B13.10, RP11-324E6.8
